# DNA negative supercoiling activity

Organism: Arabidopsis thaliana
Source: Gene Ontology annotations
Aspect: molecular function
Evidence codes: IBA biological aspect of ancestor; IDA direct assay

Catalytic introduction of negative supercoils into a DNA molecule or region thereof. In bacteria, negative supercoils are only introduced by DNA gyrase, a type II topoisomerase, but not all DNA gyrases are capable of introducing supercoils. In bacteria, the level of supercoiling varies widely between species and has been characterized properly in only a handful of organisms. The best characterized enzyme, from E.coli, is exceptionally proficient at supercoiling and this ability is not representative of all bacteria.

Genes annotated directly (3):
- GYRA (DNA GYRASE A): contributes to, IDA PMID:26663076
- GYRB1 (DNA gyrase subunit B): contributes to, IBA
- GYRB2 (DNA GYRASE B2): contributes to, IDA PMID:26663076; IBA

Identifier: GO:0034335
Parent terms: is a DNA topoisomerase type II (double strand cut, ATP-hydrolyzing) activity
